Disease: Peters plus syndrome
Species: Rattus norvegicus
Database: Alliance of Genome Resources disease annotations
Description: A syndrome that is characterized by anterior chamber eye anomalies, short limbs with broad distal extremities, characteristic facial features, cleft lip/palate, and variable developmental delay/intellectual disability.
Identifier: DOID:0080201
Synonyms: Krause-Kivlin syndrome; Krause-Van Schooneveld-Kivlin syndrome; Peters anomaly-short limb dwarfism syndrome; Peters anomaly with short limb dwarfism
Parent terms: is a Peters anomaly; is a syndrome; is a Growth Disorders; is a Congenital Limb Deformities; is a cleft lip
Evidence codes: IEA electronic annotation

Associated genes (1):
- B3glct (beta 3-glucosyltransferase): implicated via orthology, IEA based on B3GLCT (Hsa), B3glct (Mmu)
